Organism: Drosophila melanogaster
Source: Gene Ontology annotations
Aspect: biological process
Evidence codes: IBA biological aspect of ancestor; IDA direct assay; IEA electronic annotation; IMP mutant phenotype; ISS sequence or structural similarity

Genes annotated directly (5):
- amon (amontillado): involved in, IMP PMID:20523747; IMP PMID:21138435; IMP PMID:21214272; IBA; 1 more
- Nep3 (Neprilysin 3): involved in, ISS
- Ance (Angiotensin converting enzyme): involved in, IDA PMID:12431739; IDA PMID:9461491; IDA PMID:9839949
- por (porcupine): involved in, IMP PMID:8985181
- Fur1 (Furin 1): involved in, IBA

Further genes annotated to more specific terms (10):
- disp (dispatched)
- CG8774 (uncharacterized protein)
- CG32473 (uncharacterized protein)
- rasp (rasp)
- S (Star)
- rho-4 (rhomboid-4)
- CG8773 (uncharacterized protein)
- stet (stem cell tumor)
- ru (roughoid)
- rho (rhomboid)

GO term: peptide hormone processing
The generation of a mature peptide hormone by posttranslational processing of a prohormone.
Identifier: GO:0016486
Parent terms: is a hormone metabolic process; is a signaling receptor ligand precursor processing
Child terms with annotated genes: angiotensin maturation (3); patched ligand maturation (2); epidermal growth factor receptor ligand maturation (6)
